Disease: immunodeficiency 38
Species: Homo sapiens
Database: Rat Genome Database disease ontology annotations
Description: A primary immunodeficiency disease characterized by development of severe clinical disease upon infection with weakly virulent mycobacteria and intracranial calcification that has material basis in homozygous or compound heterozygous mutation in the ISG15 gene on chromosome 1p36.33.
Identifier: DOID:0111934
Synonyms: autosomal recessive ISG15 deficiency; IMD38; immunodeficiency 38, mycobacteriosis, autosomal recessive; immunodeficiency 38 with basal ganglia calcification; Mendelian susceptibility to mycobacterial diseases due to complete ISG15 deficiency
Parent terms: is a autosomal recessive disease; is a basal ganglia calcification; is a primary immunodeficiency disease; is a Nontuberculous Mycobacterium Infections
Evidence codes: IAGP association of genotype and phenotype

Genes annotated directly (1):
- ISG15 (ISG15 ubiquitin like modifier): IAGP from ClinVar; IAGP from OMIM; IAGP from ClinVar PMID:17576681; 2 more
